microRNA set: RP11-342K6.4
Species: Homo sapiens
Database: miEAA, NPInter mature

microRNAs (2):
hsa-miR-501-3p, hsa-miR-502-5p
